PLCG1
Homo sapiens, miEAA, miRTarBase mature

microRNAs (56):
hsa-miR-103a-2-5p hsa-miR-1298-5p hsa-miR-155-3p hsa-miR-188-5p hsa-miR-1914-3p hsa-miR-200b-3p hsa-miR-200c-3p hsa-miR-204-5p hsa-miR-211-5p hsa-miR-217-5p hsa-miR-298 hsa-miR-302b-5p hsa-miR-302c-5p hsa-miR-302d-5p hsa-miR-3143 hsa-miR-3158-5p hsa-miR-3180-5p hsa-miR-335-3p hsa-miR-34a-5p hsa-miR-3606-3p hsa-miR-3616-5p hsa-miR-3672 hsa-miR-3685 hsa-miR-369-3p hsa-miR-384
hsa-miR-429 hsa-miR-4418 hsa-miR-4635 hsa-miR-4693-3p hsa-miR-4795-5p hsa-miR-483-3p hsa-miR-509-3-5p hsa-miR-509-5p hsa-miR-513a-3p hsa-miR-513c-3p hsa-miR-516b-5p hsa-miR-520a-5p hsa-miR-525-5p hsa-miR-552-5p hsa-miR-5692a hsa-miR-573 hsa-miR-665 hsa-miR-670-3p hsa-miR-6777-5p hsa-miR-6807-3p hsa-miR-6832-3p hsa-miR-6864-3p hsa-miR-6866-3p hsa-miR-6885-3p hsa-miR-6894-5p
hsa-miR-7154-3p hsa-miR-744-3p hsa-miR-765 hsa-miR-766-5p hsa-miR-8084 hsa-miR-92a-3p
